# chitin catabolic process (GO:0006032)

Organism: Homo sapiens
Source: miEAA, GO Annotations indirect mature

microRNAs (13):
- hsa-miR-1301-3p
- hsa-miR-214-5p
- hsa-miR-335-5p
- hsa-miR-4267
- hsa-miR-4476
- hsa-miR-4660
- hsa-miR-5047
- hsa-miR-651-5p
- hsa-miR-6514-3p
- hsa-miR-6811-3p
- hsa-miR-6847-3p
- hsa-miR-6876-5p
- hsa-miR-7977
